tricellular tight junction
Macaca mulatta, Gene Ontology annotations

An specialized occluding junction where three epithelial cells meet. It is composed of a branching network of sealing strands that run perpendicularly to the bicellular tight junction at the point of contact between three epithelial cells in an epithelial sheet.

Identifier: GO:0061689
Parent terms: is a tight junction
Aspect: cellular component
Evidence codes: IBA biological aspect of ancestor; IEA electronic annotation

Genes annotated directly (4):
- MARVELD2 (MARVEL domain containing 2): located in, IEA
- SIPA1L3 (signal induced proliferation associated 1 like 3): located in, IEA
- LSR (lipolysis stimulated lipoprotein receptor): is active in, IBA | located in, IEA
- ILDR1 (immunoglobulin like domain containing receptor 1): part of, IEA
